# mannosidase activity

Organism: Gallus gallus
Source: Gene Ontology annotations
Aspect: molecular function
Evidence codes: IEA electronic annotation

Catalysis of the hydrolysis of mannosyl compounds, substances containing a group derived from a cyclic form of mannose or a mannose derivative.

Genes annotated directly (2):
- MAN2A1 (mannosidase alpha class 2A member 1): enables, IEA
- MAN2A2 (mannosidase alpha class 2A member 2): enables, IEA

Further genes annotated to more specific terms (12):
- EDEM1 (ER degradation enhancing alpha-mannosidase like protein 1)
- EDEM2 (ER degradation enhancing alpha-mannosidase like protein 2)
- EDEM3 (ER degradation enhancing alpha-mannosidase like protein 3)
- MAN1A1 (mannosidase alpha class 1A member 1)
- MAN1A2 (mannosidase alpha class 1A member 2)
- MAN1B1 (mannosidase alpha class 1B member 1)
- MAN1C1 (mannosidase, alpha, class 1C, member 1)
- MAN2B2 (mannosidase alpha class 2B member 2)
- MAN2C1 (mannosidase alpha class 2C member 1)
- MANBA (mannosidase beta)
- MANEA (mannosidase endo-alpha)
- MANEAL (mannosidase endo-alpha like)

Identifier: GO:0015923
Parent terms: is a hydrolase activity, hydrolyzing O-glycosyl compounds
Child terms with annotated genes: alpha-mannosidase activity (13); beta-mannosidase activity (1)
